Curated Gene Ontology annotations of one organism
Evidence codes: IDA direct assay

nuclear capsid assembly (biological process, GO:0039708)
- UL80 (Capsid scaffolding protein): involved in, IDA PMID:15564461

Organism: Cercopithecine betaherpesvirus 5
